Sildenafil citrate
Homo sapiens, DSigDB

Evidence: text mining of abstracts

Genes named with it (48):
- ABCA1 (ATP binding cassette subfamily A member 1): PMID 24710960, 23316302, 23186227, 24550991, 24515990, 23692571
- ABCC10 (ATP binding cassette subfamily C member 10): PMID 22613978, 22698459, 23024633, 24103790, 22578167
- ABCG2 (ATP binding cassette subfamily G member 2 (JR blood group)): PMID 21610107, 22775210, 23422148, 23422148, 21402712
- ALDH7A1 (aldehyde dehydrogenase 7 family member A1): PMID 20086037, 22481954, 24083141, 22871104, 20136387, 22469265
- ATP8A2 (ATPase phospholipid transporting 8A2): PMID 20305675, 20032515, 22221100, 23049075, 24485043
- AURKB (aurora kinase B): PMID 23274284, 20663985, 22590651, 22730335, 22144574, 21620490
- BBS9 (Bardet-Biedl syndrome 9): PMID 23737285, 23542722, 23960848, 23884662, 23600228, 23747491
- BCL2 (BCL2 apoptosis regulator): PMID 23953793, 21620490, 23171857, 22146536, 20224427, 23415811
- BDNF-AS (BDNF antisense RNA): PMID 20117144, 21627640, 20109548, 24112792, 21820491, 24709058
- BEST1 (bestrophin 1): PMID 20956307, 20971771, 24234649, 23049075, 22653783
- CASP3 (caspase 3): PMID 23568236, 23343352, 22140481, 22683010, 23953793, 21620490
- CDK5 (cyclin dependent kinase 5): PMID 21546125, 21627640, 23501261, 23415811, 23415811
- CDT1 (chromatin licensing and DNA replication factor 1): PMID 21610107, 21610107, 22775210, 23422148, 23422148, 19943026
- CSF2RA (colony stimulating factor 2 receptor subunit alpha): PMID 23147465, 20663985, 22362133, 22590651, 22251377, 24260450
- CYP2C8 (cytochrome P450 family 2 subfamily C member 8): PMID 21934637, 21383523, 23429588, 22360448, 22360448, 21142266
- DDR2 (discoidin domain receptor tyrosine kinase 2): PMID 23562660, 23798922, 22925379, 20818967, 23937708, 24497761
- DECR1 (2,4-dienoyl-CoA reductase 1): PMID 21925973, 24363994, 21635260, 20200810, 21220057, 22221100
- EDN1 (endothelin 1): PMID 24193244, 23290115, 23290115, 23764398, 23431440, 22933513
- EDNRA (endothelin receptor type A): PMID 20078609, 20856682, 20965396, 21451953, 21635260, 23219525
- GJA1 (gap junction protein alpha 1): PMID 23321332, 23910856, 23600532, 21620490, 20224427, 20868517
- GPX1 (glutathione peroxidase 1): PMID 22928786, 21437450, 22489795, 20540678, 23313241, 23324897
- HBB (hemoglobin subunit beta): PMID 23553708, 23023868, 23697678, 22898548, 23391833, 20472313
- HLP (hyperkeratosis lenticularis perstans): PMID 24700271, 23756362, 20203109, 23429588, 21142266
- IL6 (interleukin 6): PMID 23911424, 20676969, 21969559, 23953793, 20093183, 23324897
- ISYNA1 (inositol-3-phosphate synthase 1): PMID 22691878, 20663985, 20663985, 21329887, 23622773, 21844953
- MAPK3 (mitogen-activated protein kinase 3): PMID 21948520, 22913522, 21063091, 21325817, 23140764, 23140764
- MCPH1 (microcephalin 1): PMID 23321332, 22468718, 20188205, 23600532, 22967272, 21620490
- MMP14 (matrix metallopeptidase 14): PMID 24837433, 24573388, 24878769, 24032459, 22429315, 21398594
- MMP9 (matrix metallopeptidase 9): PMID 21270253, 21946107, 21635260, 21999923, 21133896, 20868517
- MPO (myeloperoxidase): PMID 19324400, 24999378, 21806998, 22371941, 19945540, 21635260
- MTR (5-methyltetrahydrofolate-homocysteine methyltransferase): PMID 22269997, 20942592, 22513975, 21234581, 22304626, 24211383
- OPTN (optineurin): PMID 22285803, 19185976, 19185976, 20093183, 24922785, 24922785
- PDE1B (phosphodiesterase 1B): PMID 20030615, 21695645, 21695634, 21273672, 21282562, 20107996
- PDE4A (phosphodiesterase 4A): PMID 20663985, 20030615, 21695634, 22306745, 21856317, 23347325
- PDE5A (phosphodiesterase 5A): PMID 21651908, 23937708, 22256833, 22129316, 20086037, 22940586
- PLXNA3 (plexin A3): PMID 23872631, 22229478, 21720460, 20950304, 22496161
- PPARG (peroxisome proliferator activated receptor gamma): PMID 22568219, 21969559, 23922868, 21269401, 24445475, 24387049
- RHO (rhodopsin): PMID 22974308, 22354598, 23270443, 21537000, 24519428
- ROCK1 (Rho associated coiled-coil containing protein kinase 1): PMID 21398594, 20351034, 19793106, 20590592, 22260245
- SART3 (spliceosome associated factor 3, U4/U6 recycling protein): PMID 23575263, 21366877, 23600532, 21063091, 20107996, 23932610
- SGSM3 (small G protein signaling modulator 3): PMID 23773301, 23058054, 22280834, 22178337, 23979109
- SLC25A20 (solute carrier family 25 member 20): PMID 20060439, 20060439, 23500601, 19889962, 24112792, 21537608
- SLC7A1 (solute carrier family 7 member 1): PMID 21437450, 21270253, 23313241, 23499693, 20624374
- TNF (tumor necrosis factor): PMID 21806998, 22580534, 23953793, 19185976, 19185976, 24316060
- TRAPPC9 (trafficking protein particle complex subunit 9): PMID 24473179, 21985577, 24097275, 23204066, 23431440, 21900080
- TRPC6 (transient receptor potential cation channel subfamily C member 6): PMID 23764398, 23814119, 19889962, 20652467, 23526219, 21537608
- TYRP1 (tyrosinase related protein 1): PMID 23764398, 19889962, 20652467, 23526219, 21537608, 21537608
- VEGFA (vascular endothelial growth factor A): PMID 21190420, 19200982, 22468718, 24610727, 20583517, 20583517
